Organism: Mus musculus
Source: Alliance of Genome Resources disease annotations
Evidence codes: IEA electronic annotation; TAS traceable author statement

Associated genes (1):
- Ednrb (endothelin receptor type B): implicated, TAS (Ednrb<tm1Ywa>) PMID:15294878; TAS (Ednrb<WS4>) PMID:11773966 | implicated via orthology, IEA based on EDNRB (Hsa)

Disease: Waardenburg syndrome type 4A
A Waardenburg syndrome characterized by pigmentary abnormalities of the hair, skin, and eyes, congenital sensorineural hearing loss, and Hirschsprung disease that has material basis in heterozygous or homozygous mutation in the EDNRB gene on chromosome 13q22.
Identifier: DOID:0110953
Synonyms: Waardenburg syndrome type IVA; WAARDENBURG SYNDROME WITH HIRSCHSPRUNG DISEASE, TYPE 4A; WS4A
Parent terms: is a Waardenburg Syndrome Type 4
